Organism: Escherichia coli K-12
Source: Gene Ontology annotations
Aspect: molecular function
Evidence codes: IBA biological aspect of ancestor

Genes annotated directly (2):
- alsK (D-allose kinase): enables, IBA
- mak (fructokinase): enables, IBA

Further genes annotated to more specific terms (1):
- glk (glucokinase)

GO term: hexokinase activity
Catalysis of the reaction: ATP + D-hexose = ADP + D-hexose 6-phosphate.
Identifier: GO:0004396
Parent terms: is a phosphotransferase activity, alcohol group as acceptor; is a carbohydrate kinase activity
Child terms with annotated genes: glucokinase activity (2); D-allose kinase activity (1); fructokinase activity (1); mannokinase activity (1)
